Disease: Chondroma
Species: Homo sapiens
Database: DisGeNET, all sources
UMLS: C0936248
Class: Neoplastic Process

Score 0.3 or more (2):
IDH1, IDH2

Score below 0.1, mostly text-mined (11):
HMGA2 ACVR2A RUNX2 EXT1 FGFR1 FN1 FPR2 SLC29A2 TRIM27 SDHB FGF23
